RNA polymerase I transcription regulatory region sequence-specific DNA binding
Candidozyma auris, Gene Ontology annotations

Binding to a specific sequence of DNA that is part of a regulatory region that controls the transcription of a gene or cistron by RNA polymerase I.

Identifier: GO:0001163
Parent terms: is a transcription cis-regulatory region binding
Aspect: molecular function
Evidence codes: IEA electronic annotation

Genes annotated directly (1):
- B9J08_003664: enables, IEA
